Organism: Nakaseomyces glabratus CBS 138
Source: Gene Ontology annotations
Aspect: biological process
Evidence codes: IEA electronic annotation

Genes annotated directly (2):
- CAGL0E01485g: acts upstream of or within, IEA
- CAGL0L02211g: acts upstream of or within, IEA

Further genes annotated to more specific terms (1):
CAGL0K06017g

GO term: positive regulation of TOR signaling
Any process that activates or increases the frequency, rate or extent of TOR signaling.
Identifier: GO:0032008
Synonyms: positive regulation of target of rapamycin signaling pathway; positive regulation of target of rapamycin signalling pathway; positive regulation of TOR signaling pathway; positive regulation of TOR signalling pathway; up regulation of TOR signaling pathway; up-regulation of TOR signaling pathway
Parent terms: is a regulation of TOR signaling; is a positive regulation of intracellular signal transduction
Regulates: positively regulates TOR signaling
Child terms with annotated genes: positive regulation of TORC2 signaling (1)
